Organism: Candida dubliniensis CD36
Source: Gene Ontology annotations
Aspect: cellular component
Evidence codes: IEA electronic annotation

Genes annotated directly (1):
- CD36_35180 (uncharacterized protein): part of, IEA

GO term: dynactin complex
A 20S multiprotein assembly of total mass about 1.2 MDa that activates dynein-based activity in vivo. A large structural component of the complex is an actin-like 40 nm filament composed of actin-related protein, to which other components attach.
Identifier: GO:0005869
Parent terms: is a microtubule associated complex; part of actin cytoskeleton
